# maturity-onset diabetes of the young type 9

Organism: Rattus norvegicus
Source: Rat Genome Database disease ontology annotations
Evidence codes: ISO sequence orthology

A maturity-onset diabetes of the young that has material basis in heterozygous mutation in the PAX4 gene on chromosome 7q32.1.

Genes annotated directly (1):
- Pax4 (paired box 4): ISO from CTD; ISO from ClinVar PMID:17426099 | susceptibility, ISO from OMIM

Identifier: DOID:0111107
Synonyms: MODY9
Parent terms: is a maturity-onset diabetes of the young
